# PLATELET ALPHA GRANULE MEMBRANE

Organism: Homo sapiens
Source: Enrichr library COMPARTMENTS Curated 2025
Set type: proteins located in a subcellular compartment
Resource: https://compartments.jensenlab.org/Search

Genes (16):
- LY6G6F (lymphocyte antigen 6 family member G6F)
- SELENOP (selenoprotein P)
- SPARC (secreted protein acidic and cysteine rich)
- SYTL4 (synaptotagmin like 4)
- CD36 (CD36 molecule (CD36 blood group))
- ITGB3 (integrin subunit beta 3)
- PCDH7 (protocadherin 7)
- APLP2 (amyloid beta precursor like protein 2)
- PHACTR2 (phosphatase and actin regulator 2)
- TMX3 (thioredoxin related transmembrane protein 3)
- PECAM1 (platelet and endothelial cell adhesion molecule 1)
- CYB5R1 (cytochrome b5 reductase 1)
- CD109 (CD109 molecule)
- LHFPL2 (LHFPL tetraspan subfamily member 2)
- ITGA2B (integrin subunit alpha 2b)
- CD9 (CD9 molecule)
